Organism: Mus musculus
Source: Enrichr library MGI Mammalian Phenotype 2017
Set type: genes associated with a phenotype

Genes (13):
Arap3, Epb41l5, Furin, Gna13, Hand1, Nkx2-5, Prkar1a, Rasa1, Tgfb1, Tgfbr1, Tmod1, Yap1, Zfp568

Set: MP:0011205 excessive folding of visceral yolk sac
